Organism: Homo sapiens
Source: MSigDB 2026.2.Hs, GO biological process

Members (400):
PSMA8 CA3 SLC8A1 MIR135A1 ANKZF1 CUL3 GPX5 RIPK3 ANGPTL7 MAP1LC3A MDM2 PSMB4 AKT1 PSIP1 SELENOS MT-ND3 GGT7 TOP2B CD36 NUDT2 MMP3 PPARGC1A MYB COL1A1 TRIM25
LCN2 TET1 MT3 PRNP PDLIM1 TRPM2 ABL2 HMOX2 GCLM GCH1 APOA4 SOD2 MIR132 CRYGD CHCHD2 RELA GSS ADCYAP1R1 PSMD3 ETV5 ADAM9 RGS14 PDGFD NQO1 CYB5B
PXN HYAL1 DDR2 PSMB2 FER PEX2 ETFDH SELENOP PPIF FOXO3 BMP7 BTK GPX2 HAO1 FABP1 EDNRA HMOX1 TACR1 PSMA3 TPO AQP1 BECN1 CHRNA4 FOXP1 STX4
PSMA4 MSRB2 GSTP1 SRXN1 MAPKAP1 CASP3 SIRT1 PYROXD1 CCS KLF2 PRDX2 FGF8 BLOC1S6 PRDX6 ALAD GSR MET PTGS1 FBN1 STOX1 CIAPIN1 UCP1 SUMO4 PPP5C PSMD7
GPX6 TNFAIP3 ROMO1 PXDN DHFR PRDX4 LIAS C19orf12 UBR4 STX2 MIR103A1 NXNL1 TXNRD2 GPX7 PSMD4 PDGFRA TRIM32 MAPT ERCC1 MIR34A ATE1 KLF4 THG1L KCNA5 OSER1
FBXO31 ERCC8 TAT EEF2 DHFRP1 PAM FXN EDN1 TRAP1 HBA1 EIF2S1 PEX13 BMAL1 CHUK HTRA2 ERCC2 COA8 SOD1 NDOR1 GPX4 ENDOG AREG STAU2 PNPLA8 RBPMS
SLC4A11 PSMD8 VKORC1L1 GPX8 PSMD14 ADPRS AIFM2 LRRK2 PSME1 PEX12 TBC1D24 SP1 PTGS2 G6PD PSME2 PPEF2 WNT16 VRK2 FYN PDK2 PSMD6 PCNA GPR37 PJVK ATOX1
CDK1 CAPN2 TLDC2 NFE2L1 GPX3 ABCD1 ABL1 DUOX2 APOE MIR17 KAT2B AGAP3 PARK7 SESN3 PRKAA1 APOD SELENON IL18BP PRR5L PSMC1 RACK1 NUDT1 SLC25A24 ADRM1 IL18RAP
PNKP ZC3H12A MAP2K1 MACROH2A1 MT-ND5 ECT2 RPS3 HIF1A PSMA7 JAK2 XBP1 ERMP1 SELENOK SLC25A14 DUOX1 PTPRK PSMD12 MT-CO1 HBB FOS NCOA7 SESN1 EPX PPIA HP
MAP2K4 PSMC3 MICB HDAC6 PSMD2 PAWR FOXO1 MIR92A1 ATP13A2 SEM1 CYGB ALDH3B1 CFL1 PSMA5 MB PSMC2 MAPK13 LONP1 KCMF1 PSME3 PSMA6 SLC23A2 PEX10 MEAK7 STK26
TP53 CD38 NPPA MSRB3 SCGB1A1 MMP14 IPCEF1 S100A7 PSMC6 DHRS2 CAT NAPRT SRC UCP2 SOD3 PSMB1 UCP3 STK24 TXN NFE2L2 LPO PARP1 MIR107 ATF4 SCARA3
RHOB CYP1B1 PINK1 MAPK8 ABCC1 PLK3 RAD52 RBM11 ALOX5 PLA2R1 OGG1 PRKD1 PSMB6 DUSP1 PTPRN AMBP TRPA1 VNN1 SIN3A MAPK9 PNPT1 CUL1 PSMB5 HGF GPR37L1
HBA2 ERCC3 ZNF580 SNCA STAU1 PRKAA2 PRKCA ARNT TMEM161A ERN1 USP25 PML MIR21 PLEKHA1 MCTP1 ERCC6 OXSR1 CHEK2 RIPK1 PRDX3 SLC11A2 ATF2 GPX1 BNIP3 PEX14
PSMA1 MSRA MAPK7 BRF2 STK25 PRDX1 TOR1A HSPA1B PSMC4 BAK1 MGST1 SIRT2 PSMD13 CBX8 HSPA1A MIRLET7B SESN2 ALB PYCR2 MGAT3 OXR1 XRCC1 PRKN CAMKK2 HSP90AA1
KRT1 DAPK1 RNF112 PYCR1 PSMB7 AIF1 SIRPA MMP2 DGKK PXDNL NOS3 FOXO4 TXNIP NET1 MBL2 FADS2 IL6 PSMA2 PRKCD FOXP3 ATM MIR133A1 PSMD11 FANCC HYAL2
ERCC6L2 MAP3K5 ATP7A PENK GCLC AIFM1 PRDX5 PKD2 FBLN5 PSMB3 BANF1 PSMD1 RLIG1 PDCD10 SETX HM13 CRK PEX5 CRYAB UCN PSMC5 MPO TPM1 KEAP1 RBX1

Gene set: GOBP_RESPONSE_TO_OXIDATIVE_STRESS
response to oxidative stress
Exact source: GO:0006979
